RNA endonuclease activity
Caenorhabditis elegans, Gene Ontology annotations

Catalysis of the cleavage of ester linkages within ribonucleic acid by creating internal breaks.

Identifier: GO:0004521
Synonyms: endoribonuclease activity
Parent terms: is a endonuclease activity; is a RNA nuclease activity
Child terms with annotated genes: ribonuclease MRP activity (1); tRNA-intron lyase activity (2); RNA endonuclease activity producing 5'-phosphomonoesters, hydrolytic mechanism (20); RNA endonuclease activity producing 3'-phosphomonoesters, hydrolytic mechanism (2); ribonuclease T2 activity (1); ribonuclease T1 activity (2)
Aspect: molecular function
Evidence codes: IBA biological aspect of ancestor; IDA direct assay; IEA electronic annotation; ISS sequence or structural similarity

Genes annotated directly (9):
- ire-1 (Serine/threonine-protein kinase;non-specific serine/threonine protein kinase): enables, IEA; IBA; ISS PMID:11779465
- nobh-1 (RNA-binding protein NOB1): enables, IEA; IBA
- pgl-1 (Guanyl-specific ribonuclease pgl-1): enables, IDA PMID:26787882
- endu-2 (EndoU domain-containing protein): enables, IEA; IBA
- cps-6 (Endonuclease G, mitochondrial): enables, IDA PMID:22223640; IBA
- tofu-2 (Schlafen-like protein 2): enables, IDA PMID:37758951
- rde-8 (RNase NYN domain-containing protein): enables, IDA PMID:25635455; IBA
- endu-1 (Endoribonuclease endu-1): enables, IEA; ISS; IBA
- pgl-3 (Guanyl-specific ribonuclease pgl-3): enables, IDA PMID:26787882

Genes annotated directly: enables, IBA (34):
alg-1 alg-2 alg-3 alg-4 alg-5 cpsf-3 csr-1 ergo-1 hrde-1 ints-11 mps-1 nrde-3 nyn-3 ppw-1 ppw-2 prg-1 rde-1 rege-1 rnst-2 sago-1 sago-2 tsn-1 wago-1 wago-10 wago-4
wago-5 Y24D9B.1 Y51H4A.13 Y53F4B.39 Y59E9AR.2 Y59E9AR.8 Y6B3B.9 ZK1127.5 ZK1248.15

Genes annotated directly: enables, IEA (4):
- C46G7.1 (Ribonuclease kappa)
- C46G7.2 (uncharacterized protein)
- drsh-1 (Ribonuclease 3)
- F49C12.12 (DUF1648 domain-containing protein;Ribonuclease kappa)

Complexes and other annotated entities (2):
- PUCH ribonuclease complex, slfl-3 variant: enables, IDA PMID:37758951
- PUCH ribonuclease complex, slfl-4 variant: enables, IDA PMID:37758951

Further genes annotated to more specific terms (18):
- crn-1 (Flap endonuclease 1)
- dbr-1 (Lariat debranching enzyme)
- dcr-1 (Death-promoting deoxyribonuclease)
- elac-2 (Zinc phosphodiesterase ELAC protein 2 homolog;ribonuclease Z)
- K12D12.5 (RNase H domain-containing protein)
- mrpl-44 (Large ribosomal subunit protein mL44)
- mrpr-1 (ncRNA)
- popl-1 (Ribonucleases P/MRP protein subunit popl-1)
- rnh-1.0 (Ribonuclease H1;ribonuclease H)
- rnh-1.1 (ribonuclease H)
- rnh-1.2 (ribonuclease H)
- rnh-1.3 (RNase H type-1 domain-containing protein)
- rnh-2 (Ribonuclease H2 subunit A)
- rpr-1 (ncRNA)
- T09F3.4 (39S ribosomal protein L22, mitochondrial)
- T09F3.5 (RNase H type-1 domain-containing protein)
- tsen-2 (tRNA-intron lyase)
- tsen-34 (tRNA-intron lyase;tRNA_int_endo domain-containing protein)
